Organism: Sus scrofa
Source: Gene Ontology annotations
Aspect: biological process
Evidence codes: IEA electronic annotation

Genes annotated directly (1):
- KYNU (kynureninase): involved in, IEA

GO term: response to vitamin B6
Any process that results in a change in state or activity of a cell or an organism (in terms of movement, secretion, enzyme production, gene expression, etc.) as a result of a vitamin B6 stimulus. Vitamin B6 encompasses pyridoxal, pyridoxamine and pyridoxine and the active form, pyridoxal phosphate.
Identifier: GO:0034516
Parent terms: is a response to vitamin; is a response to nitrogen compound; is a response to oxygen-containing compound
